microRNA set: PSMA6
Species: Homo sapiens
Database: miEAA, miRTarBase mature

microRNAs (2):
- hsa-let-7e-5p
- hsa-miR-30e-5p
